Organism: Xenopus tropicalis
Source: Alliance of Genome Resources disease annotations
Evidence codes: IEA electronic annotation

Associated genes (1):
- kif20a (kinesin family member 20A): implicated via orthology, IEA based on KIF20A (Hsa)

Disease: familial restrictive cardiomyopathy 6
A restrictive cardiomyopathy characterized by prenatal onset of severe restrictive cardiomyopathy predominantly involving the right ventricle, resulting in irreversible heart failure and early death that has material basis in compound heterozygous mutation in the KIF20A gene on chromosome 5q31.
Identifier: DOID:0061025
Synonyms: KIF20A-RELATED CONDITION; RCM6; restrictive cardiomyopathy 6
Parent terms: is a autosomal recessive disease; is a restrictive cardiomyopathy
